Organism: Dictyostelium discoideum
Source: Gene Ontology annotations
Aspect: cellular component
Evidence codes: IDA direct assay; IEA electronic annotation

Genes annotated directly (2):
- ppk1: part of, IEA
- arpB (actin related protein 2): part of, IDA PMID:15496465

GO term: polyphosphate kinase complex
A protein complex that possesses polyphosphate kinase activity.
Identifier: GO:0009358
Parent terms: is a transferase complex, transferring phosphorus-containing groups
